Organism: Gallus gallus
Source: miEAA, miRBase Seed family mature

microRNAs (1):
- gga-miR-12266-3p

microRNA set: AGGGCAA
